Gene group: Transmembrane transporters (TMT)
Species: Drosophila melanogaster
Database: FlyBase gene groups
Identifier: FBgg0001934
Child terms with annotated genes: Transmembrane carrier proteins (SLC) (405); Channels and pores (TMCAP) (408); Primary active transporters (PTMT) (227); Protein translocases (PTMI) (74)

Transmembrane carrier proteins (SLC) (405):
CG14857, CG15706, SerT, CG14971, MFS9, CG14439, sea, Fatp1, CG9825, CG9582, Zip88E, Zip89B, CG10486, CG5592, CG4462, Oatp33Eb, Nckx30C, Nhe2, CG42514, CG33281, Ent1, Srg2, CG1208, Zip42C.1, CG7342,
CG7084, CG9864, Shawn, ZnT77C, ine, CG31663, CG15406, CG3036, CG31904, Mvl, CG5002, CG16700, Mal-A8, CG6231, CG6574, Sln, Mal-A2, CG17930, CG8925, CG13248, CNT2, CG32079, Mtch, Esp, Prestin,
CG10444, Ctr1B, HisT, senju, CG31668, CG13743, CG14744, CG5687, CG4607, Ctr1C, spict, CG18418, CG8468, slv, CG13907, PMP34, Sfxn1-3, CG8034, CG14196, Ent3, sut1, mfrn, CG13794, SP1173, CG6484,
Mpc1, CG7255, VGlut, Mal-A3, Catsup, CG6356, Balat, CG33181, Rh50, CG1607, Ctr1A, CG4743, Tpc2, CG9717, CG8389, CG13384, GlyT, CG30265, Tret1-1, MFS18, Smvt, CG30394, ZnT41F, CG4630, Dic4,
Fatp3, CG33233, CG18788, CG1628, GC1, Bmcp, CNT1, gb, Cln7, CG6978, Nha2, CG14855, CG8323, CG15221, MFS16, Ctl1, CG33124, CD98hc, sesB, Eaat1, sbm, CG14694, Ucp4A, CG17929, kumpel,
CG33282, ZnT35C, sll, ZnT33D, frc, ClC-b, CarT, CG3285, blot, Nhe1, Zip48C, CG2901, List, yin, SLC22A, sut3, CG9396, CG8026, MFS10, CG4928, CG2930, mah, Dic3, VAChT, Npc1a,
CG7912, CG3690, rumpel, Glut1, tadr, CG15408, DAT, CG43066, Cln3, CG33296, CG42826, CG9706, CG7882, ClC-c, Calx, Ant2, ZnT49B, CG31103, CG4465, CG10413, Papst2, kcc, CG8249, CG33234, Zip71B,
Ae2, bumpel, Oatp30B, foi, CG1698, Tango9, Dic2, Nha1, out, CG30345, Ncc69, JhI-21, VGAT, CG5404, CG31262, CG1090, CG8850, CG31321, CG7943, CG15890, Efr, CG17637, dmGlut, CG7881, CG8051,
CG1213, CG5281, Vmat, CG13796, CG8654, CG43693, Tpc1, MFS3, Fatp2, path, Ucp4C, prt, acs, Nhe3, MFS14, CG4995, CG16727, Mal-A1, Rift, CG17752, salt, CG13795, CG17167, CG9702, CG7309,
CG7333, DPCoAC, Oatp58Db, CG14856, CG10920, CG6901, Mal-B2, CG2187, zyd, CG7091, CG1265, CG3792, Mal-A4, jef, meigo, CG5254, CG18549, Ndae1, SCaMC, CG12376, bdg, sut4, Tret1-2, CG10019, CG4324,
ZnT63C, CG9826, Oatp26F, CG14691, CG4991, CG12783, CG12773, Letm1, Ntl, CG44098, chk, CG33934, nac, CG2003, Oatp58Da, Mal-A7, CG14160, CG13793, CG14743, NAAT1, Rim2, CG7536, CG6893, CG30344, CG6293,
CG1907, MFS12, Ugalt, MFS15, CG10481, ZnT86D, CG7720, CG5646, colt, CG42542, Orct, CG3168, CG15553, NKCC, CG15279, CG15096, CG9254, CG7888, CG12531, Slc25A46b, Mpcp2, Gat, CG10804, Sugb, CG12194,
Mpcp1, mrva, Sfxn2, CG31272, Orct2, spin, kar, CG9399, Targ, CG5078, Oatp33Ea, CG4476, Indy-2, Indy, CG14195, nebu, Amt, Tyler, Mal-A5, Oatp74D, SLC5A11, CG14511, Ctl2, CG16736, MME1,
CG13784, CG8028, CG18281, CG8837, Picot, GC2, CG7458, CG8008, CG12061, CG5535, PXo, CG9903, rtet, CG18324, Zip99C, Mal-B1, ChT, NaPi-III, CG6125, pippin, CG32054, CG2121, CG32053, CG42269, Eaat2,
Ostgamma, CG8785, hrm, sut2, CG6126, Zip102B, CG5989, lovit, Ctns, CG8195, CG32081, CG11655, CG2616, CG5348, CG14621, CG17751, CG14605, CG18327, mnd, CG31106, slif, CG9444, NaPi-T, CG6006, Slc45-1,
CG17036, aralar1, Mal-A6, CG8046, CG31100, Npc1b, CG13223, Glut3, CG32669, polyph, CG5805, Zip42C.2, Oatp58Dc, MFS17, MFS1, Slc25A46a, CG12490, CG4459, CG11537, CG3649, CG42322, Mct1, Ucp4B, CG32832, CG14606,
Ent2, CG7514, CG7272, CG6928, Dic1

Channels and pores (TMCAP) (408):
Gr64a, Gr59d, nAChRalpha2, Or94a, CG43155, Ir75d, Or47b, Or94b, CG17140, Ir76b, ppk13, CG2076, Nmdar1, PRY, GluRIB, Ir87a, plh, CG4704, Best4, OtopLc, Gr58b, Ir52c, Grl36a, stol, CG11155,
Task7, Gr98d, Or59a, ppk26, Or92a, Ir56a, CG42260, Gr22c, Gr47a, KaiR1D, MICU1, ppk5, fwe, pain, Ir41a, HisCl1, OtopLa, CG4239, ppk17, Ir8a, Grl43a, Orco, Lfg, subdued, Gr66a,
Or98b, Ir51b, ppk7, Or85a, Gr59a, Ir94h, CngB, ppk30, Inx3, Ir67a, bib, Gr93c, Or2a, Ir10a, ppk6, Or19a, Inx6, tty, Elk, Lcch3, Gr93a, Ir60e, Nach, Ih, CG14778,
CG17139, CG1688, Gr22e, nAChRbeta3, Orai, Gr64e, GluRIIE, alka, Prip, ppk8, Inx5, Ir100a, MCU, Teh3, nan, trp, Grl62c, Or1a, Gr64f, CG8916, Or65c, Or56a, Ir75c, Eglp1, Ir68a,
Irk2, Gr39b, GluRIA, CG32263, Or33b, CG10353, Ca-alpha1T, MICU3, Or69a, nAChRalpha3, Ir94b, uex, Gr89a, AQP, OtopLb, Gr64d, trpl, NtR, CG42594, Ir60b, nAChRalpha5, Grl65a, Itpr, Ir7c, Ir94e,
Grl36b, Or46a, Gr61a, ppk27, Gr68a, GluRIIB, Gr21a, Porin2, Gr64c, Ekar, CG13801, ogre, Gr2a, Or22c, Ir60a, Or45b, Trpm, nAChRalpha7, Ir64a, Or65a, Gr39a, iav, Ir48b, Or10a, para,
clumsy, Ir67c, nAChRbeta2, Trpml, Irk3, sei, Or45a, CG10864, Gr5a, Gr59e, Tmem63, Ork1, Or98a, Or85e, CG1662, Or63a, CG10470, pyx, Nmda1, CG33061, SLO2, Gr28b, Nmdar2, Gr85a, CG6927,
Or33c, Or30a, Pkd2, Irk1, Shaw, Or88a, Or74a, Gr10a, ppk24, Gr36a, unc79, brv1, Gr22b, Grl62b, Eglp3, Or9a, SK, Gr92a, Or85f, CG7970, galene, Gr98b, Gr64b, Ir7b, Or24a,
ppk25, stj, Best1, Gr98a, ppk18, Ir52b, Pzl, Hk, porin, Ir52a, EMRE, Gr32a, Ir68b, Stim, CG34396, Or59b, Or85d, CG30379, Gr57a, ppk, pHCl-2, Gr63a, nAChRalpha1, Gr59b, GluClalpha,
ppk3, Mpv17, Tmc, Ir47a, Or49a, Recs1, Sh, Or35a, nAChRalpha6, Gr36b, Or67b, Ir11a, Mics1, na, shakB, phtf, Ir40a, Gr8a, Or13a, Or22a, Ir7f, Gr77a, Ir56d, Piezo, Ir67b,
hoe1, BI-1, Inx2, KCNQ, Teh1, CG32262, pHCl-1, Ir62a, brv2, Grd, Or7a, Ir84a, Cngl, Gr22d, Grl40a, Or59c, Gr93b, slo, Or22b, nompC, GluRIID, Ir75b, Shal, Ir31a, ppk20,
Ir52d, CG31693, nAChRbeta1, Or47a, ppk22, RyR, Gr59f, CngA, CG5906, Clic, Ir85a, Ca-Ma2d, Ir21a, Ir7d, CG6938, Task6, CG3638, Or85c, Gr59c, Ir94g, Or67c, Or43a, GrlHz, Shab, ppk31,
ppk14, Ir76a, Grik, Mid1, Ir20a, ppk15, Ir94a, ort, Ir94c, Best3, Ir7g, GluRIIC, Inx7, Grl58a, Rdl, zpg, Or43b, Ir7a, Ir25a, wwk, Ir60d, Ir75a, Or49b, Gr47b, Gr22f,
Gr97a, Gr22a, ppk16, GluRIIA, sand, ppk28, Ca-beta, tipE, Gr58c, Or71a, Grl62a, CG42638, Or19b, CG6878, CG16868, Ir92a, ppk12, Ir7e, Gr58a, Gr9a, NaCP60E, Ir54a, Ca-alpha1D, ppk19, Or83c,
Ir56b, Or42a, wtrw, Or82a, CG30048, ppk21, ppk9, Trpgamma, CG14777, Or85b, Gr98c, nAChRalpha4, ppk11, brv3, Gr10b, Axs, SecCl, Eglp2, Or33a, Ir48c, Gr94a, ClC-a, Or42b, Teh4, ppk23,
Or67d, Gr28a, CG42340, rpk, Ir93a, Ir56c, Gr33a, Or67a, TrpA1, Or23a, cac, Gr23a, ppk10, Gr43a, Gr36c, Teh2, Best2, GPHR, CG42685, Drip, hoe2, Shawl, Ir94d, CG11262, Or83a,
Or65b, Gr93d, ppk29, CG12355, Ir94f, unc80, eag, Eglp4

Primary active transporters (PTMT) (227):
Abca3, ABCB7, Abcd1, Abcd3, anne, Atet, ATP6AP2, ATP7, ATP8A, ATP8B, Atpalpha, ATPsynB, ATPsynbeta, ATPsynbetaL, ATPsynC, ATPsynCF6, ATPsynCF6L, ATPsynD, ATPsyndelta, ATPsynE, ATPsynepsilonL, ATPsynF, ATPsynG, ATPsyngamma, ATPsynGL,
ATPsynO, blw, bw, Cdc50, Cftr, CG10165, CG10226, CG10337, CG10505, CG11069, CG11147, CG11703, CG11898, CG1275, CG13077, CG13078, CG1494, CG15458, CG15459, CG15719, CG17300, CG17646, CG1801, CG1824, CG31121,
CG31213, CG3156, CG3164, CG31689, CG31729, CG31792, CG31793, CG32091, CG33298, CG33310, CG3592, CG40472, CG42816, CG4301, CG43672, CG4822, CG5250, CG5421, CG5853, CG6052, CG6230, CG7627, CG7806, CG8399, CG8908,
CG9270, CG9663, CG9664, CG9981, COX4, COX4L, COX5A, COX5B, COX5BL, COX6AL, COX6AL2, COX6B, COX6CL, COX7A, COX7AL, COX7AL2, COX7B, COX7C, COX7CL, COX8, cype, Cyt-c1, Cyt-c1L, E23, Eato,
Hmt-1, JYalpha, knon, l(2)03659, ldd, levy, Mdr49, Mdr50, Mdr65, MRP, Mrp4, Mrp5, mt:ATPase6, mt:ATPase8, mt:CoI, mt:CoII, mt:CoIII, mt:Cyt-b, mt:ND1, mt:ND2, mt:ND3, mt:ND4, mt:ND4L, mt:ND5, mt:ND6,
ND-13A, ND-13B, ND-15, ND-18, ND-19, ND-20, ND-20L, ND-23, ND-24, ND-24L, ND-30, ND-39, ND-42, ND-49, ND-49L, ND-51, ND-51L1, ND-51L2, ND-75, ND-ACP, ND-AGGG, ND-ASHI, ND-B12, ND-B14, ND-B14.5A,
ND-B14.5AL, ND-B14.5B, ND-B14.7, ND-B15, ND-B16.6, ND-B17, ND-B17.2, ND-B18, ND-B22, ND-B8, ND-MLRQ, ND-MNLL, ND-MWFE, ND-PDSW, ND-SGDH, NdufA3, NdufV3, Neb-cGP, nemy, NP15.6, nrv1, nrv2, nrv3, osy, ox,
PMCA, rdog, RFeSP, SERCA, snu, SPoCk, st, sun, Sur, UQCR-11, UQCR-11L, UQCR-14, UQCR-14L, UQCR-6.4, UQCR-6.4L, UQCR-C1, UQCR-C2, UQCR-Q, Vha100-1, Vha100-2, Vha100-3, Vha100-4, Vha100-5, Vha13, Vha14-1,
Vha14-2, Vha16-1, Vha16-2, Vha16-3, Vha16-4, Vha16-5, Vha26, Vha36-1, Vha36-2, Vha36-3, Vha44, Vha55, Vha68-1, Vha68-2, Vha68-3, VhaAC39-1, VhaAC39-2, VhaAC45, VhaAC45RP, VhaM9.7-a, VhaM9.7-b, VhaM9.7-c, VhaM9.7-d, VhaPPA1-1, VhaPPA1-2,
VhaSFD, w

Protein translocases (PTMI) (74):
- Bcs1 (Bcs1 chaperone)
- blp (black pearl)
- CG11779 (uncharacterized protein)
- CG13426 (uncharacterized protein)
- CG1409 (uncharacterized protein)
- CG14270 (uncharacterized protein)
- CG1724 (uncharacterized protein)
- CG31229 (uncharacterized protein)
- CG32267 (uncharacterized protein)
- CG34132 (uncharacterized protein)
- CG34200 (uncharacterized protein)
- CG4520 (uncharacterized protein)
- CG5662 (uncharacterized protein)
- CG6878 (uncharacterized protein)
- CG7382 (uncharacterized protein)
- CG7394 (uncharacterized protein)
- CG7639 (uncharacterized protein)
- CG8004 (uncharacterized protein)
- CG8860 (uncharacterized protein)
- CG9393 (uncharacterized protein)
- EMC1 (ER membrane protein complex subunit 1)
- EMC10 (ER membrane protein complex subunit 10)
- EMC2A (ER membrane protein complex subunit 2A)
- EMC2B (ER membrane protein complex subunit 2B)
- EMC3 (ER membrane protein complex subunit 3)
- EMC4 (ER membrane protein complex subunit 4)
- EMC5 (ER membrane protein complex subunit 5)
- EMC6 (ER membrane protein complex subunit 6)
- EMC7 (ER membrane protein complex subunit 7)
- EMC8-9 (ER membrane protein complex subunit 8/9)
- Hsc70-3 (Heat shock protein 70 cognate 3)
- Hsc70-5 (Heat shock protein 70 cognate 5)
- mge (maggie)
- Mulk (Multi-substrate lipid kinase)
- Pex1 (Peroxin 1)
- Pex10 (Peroxin 10)
- Pex12 (Peroxin 12)
- Pex13 (Peroxin 13)
- Pex14 (Peroxin 14)
- Pex16 (Peroxin 16)
- Pex19 (Peroxin 19)
- Pex2 (Peroxin 2)
- Pex3 (Peroxin 3)
- Pex5 (Peroxin 5)
- Pex6 (Peroxin 6)
- Pex7 (Peroxin 7)
- Roe1 (Roe1)
- Sec61alpha (Sec61 alpha subunit)
- Sec61beta (Sec61 beta subunit)
- Sec61gamma (Sec61 gamma subunit)
- Sec63 (Secretory 63)
- Tapdelta (Translocon-associated protein delta)
- Tim10 (Translocase of inner membrane 10)
- Tim13 (Tim13)
- Tim17a1 (Tim17a1)
- Tim17a2 (Tim17a2)
- Tim17b (Translocase of the inner mitochondrial membrane 17b)
- Tim17b1 (Tim17b1)
- Tim17b2 (Translocase inner membrane 17)
- Tim23 (Translocase of inner mitochondrial membrane 23)
- Tim8 (Tim8)
- Tim9a (Tim9a)
- Tim9b (Translocase of inner membrane 9b)
- Tom20 (Translocase of outer membrane 20)
- Tom40 (Translocase of outer membrane 40)
- Tom7 (Translocase of outer membrane 7)
- Tom70 (Translocase of outer membrane 70)
- tomboy20 (tomboy20)
- tomboy40 (tomboy40)
- TRAM (TRAM)
- Trp1 (Translocation protein 1)
- ttm2 (tiny tim 2)
- ttm3 (tiny tim 3)
- ttm50 (tiny tim 50)
